GO term: regulation of phospholipid metabolic process
Species: Dictyostelium discoideum
Database: Gene Ontology annotations
Description: Any process that modulates the frequency, rate or extent of phospholipid metabolic process.
Identifier: GO:1903725
Synonyms: regulation of phospholipid metabolism
Parent terms: is a regulation of lipid metabolic process; is a regulation of phosphorus metabolic process
Regulates: regulates phospholipid metabolic process
Child terms with annotated genes: regulation of cardiolipin metabolic process (1)
Aspect: biological process
Evidence codes: IMP mutant phenotype

Genes annotated directly (1):
- ino1 (inositol-3-phosphate synthase): acts upstream of or within, IMP PMID:26951199

Further genes annotated to more specific terms (1):
- dnajc19 (mitochondrial import inner membrane translocase subunit 14)
